Organism: Mus musculus
Source: Gene Ontology annotations
Aspect: biological process
Evidence codes: IBA biological aspect of ancestor; IDA direct assay; IEA electronic annotation; IGI genetic interaction; IMP mutant phenotype; ISO sequence orthology; ISS sequence or structural similarity

Genes annotated directly (10):
- Aadat (aminoadipate aminotransferase): involved in, IGI with Aldh7a1 PMID:39661514; ISO PMID:12126930
- Aass (aminoadipate-semialdehyde synthase): acts upstream of or within, IDA PMID:10567240 | involved in, IMP PMID:18936211; IBA; IEA; ISO
- Aldh7a1 (aldehyde dehydrogenase family 7, member A1): involved in, IMP PMID:32969477; IMP PMID:39661514; IEA; ISO
- Crym (crystallin, mu): involved in, IDA (occurs in brain) PMID:25214427
- Dhtkd1 (dehydrogenase E1 and transketolase domain containing 1): involved in, IMP PMID:28545977
- Dld (dihydrolipoamide dehydrogenase): involved in, IEA; ISO
- Dlst (dihydrolipoamide S-succinyltransferase): involved in, ISO PMID:32695416
- Echs1 (enoyl Coenzyme A hydratase, short chain, 1, mitochondrial): involved in, IEA; ISO
- Gcdh (glutaryl-Coenzyme A dehydrogenase): involved in, IMP PMID:25214427; IGI with Aass PMID:32567100; IEA; ISO
- Pipox (pipecolic acid oxidase): involved in, IDA (occurs in brain) PMID:25214427; IBA; IEA; ISO; 1 more

GO term: L-lysine catabolic process
The chemical reactions and pathways resulting in the breakdown of L-lysine.
Identifier: GO:0019477
Synonyms: L-lysine breakdown; L-lysine catabolism; L-lysine degradation
Parent terms: is a amino acid catabolic process; is a proteinogenic amino acid catabolic process
